# suramin binding

Organism: Sus scrofa
Source: Gene Ontology annotations
Aspect: molecular function
Evidence codes: IEA electronic annotation

Binding to suramin, a naphthalenesulfonic acid compound which is used in the treatment of diseases caused by trypanosomes and worms.

Genes annotated directly (1):
- RYR2 (ryanodine receptor 2): enables, IEA

Identifier: GO:0043924
Synonyms: Germanin binding
Parent terms: is a anion binding; is a organic acid binding; is a sulfur compound binding
